# estrogen metabolic process

Organism: Xenopus laevis
Source: Gene Ontology annotations
Aspect: biological process
Evidence codes: IEA electronic annotation

The chemical reactions and pathways involving estrogens, C18 steroid hormones that can stimulate the development of female sexual characteristics. Also found in plants.

Genes annotated directly (1):
- hsd17b8.S (hydroxysteroid (17-beta) dehydrogenase 8 S homeolog): acts upstream of or within, IEA

Further genes annotated to more specific terms (4):
- hsd17b12.L (hydroxysteroid (17-beta) dehydrogenase 12 L homeolog)
- hsd17b12.S (hydroxysteroid (17-beta) dehydrogenase 12 S homeolog)
- rdh8.S (retinol dehydrogenase 8 S homeolog)
- XB1000829.S (uncharacterized XB1000829 S homeolog)

Identifier: GO:0008210
Synonyms: estrogen metabolism; oestrogen metabolic process; oestrogen metabolism
Parent terms: is a steroid metabolic process; is a hormone metabolic process
Child terms with annotated genes: estrogen biosynthetic process (4)
